Compounds and their targets, Probes & Drugs
Organism: Homo sapiens

PD184314: MC1R (cellular pActivity 6.38); MC3R (cellular pActivity 6.76)
Ac-YR[CEHFRWC]-NH2: MC1R (cellular pActivity 6.83); MC4R (biochemical pActivity 8.28; cellular pActivity 7.52)
AP1189: MC1R; MC3R
COSYNTROPIN: MC2R (agonist)
tetracosactide: MC2R (agonist; biochemical pActivity 9.1; drug target); MC4R (cellular pActivity 9.19)
ACTH-(11-24): MC2R (antagonist; biochemical pActivity 9.0)
Atumelnant: MC2R (antagonist; biochemical pActivity 9.47); HTR1B (biochemical pActivity 6.12)
PD133165: MC3R
AP1189: MC3R (biased agonist; biochemical pActivity 6.44)
PD085099: MC3R (biochemical pActivity 5.72); MC4R (cellular pActivity 8.2)
Ac-Tyr-D-Phe-Arg-2-Nal-NHCH3: MC3R (biochemical pActivity 5.76; cellular pActivity 5.23); MC1R (biochemical pActivity 5.34; cellular pActivity 5.02); MC4R (biochemical pActivity 7.17; cellular pActivity 7.17)
Tic-D-Phe-Arg-2-Nal-NHCH3: MC3R (biochemical pActivity 5.79); MC4R (biochemical pActivity 7.81); MC1R (biochemical pActivity 5.64)
Ac-His-D-Phe-Arg-2-Nal-NHCH3: MC3R (biochemical pActivity 6.1; cellular pActivity 6.1); MC1R (biochemical pActivity 7.87; cellular pActivity 7.87); MC4R (biochemical pActivity 7.89; cellular pActivity 7.89)
corticotropin: MC3R (biochemical pActivity 7.06); MC4R (biochemical pActivity 6.16); MC1R (biochemical pActivity 8.6)
Ac-dR[CEHdFRWC]-NH2: MC3R (biochemical pActivity 8.79; cellular pActivity 7.25); MC1R (cellular pActivity 7.78); MC4R (biochemical pActivity 9.55; cellular pActivity 9.26)
Ac-R[CEHdFRWC]-NH2: MC3R (biochemical pActivity 9.17; cellular pActivity 7.47); MC1R (cellular pActivity 7.99); MC4R (biochemical pActivity 9.59; cellular pActivity 9.36)
C[Nle-Pro-D-Phe-Arg-Trp-Glu]-NH2: MC3R (cellular pActivity 5.57); MC5R (cellular pActivity 6.24); MC4R (cellular pActivity 5.28)
C[Nle-Glu-D-Phe-Arg-Trp-Glu]-NH2: MC3R (cellular pActivity 5.64); MC5R (cellular pActivity 5.51)
PD081003: MC3R (cellular pActivity 5.75); MC5R (cellular pActivity 6.14); MC4R (cellular pActivity 7.39)
C[Nle-Asp-D-Nal(2')-Arg-Trp-Glu]-NH2: MC3R (cellular pActivity 6.09); MC4R (cellular pActivity 6.77); MC5R (cellular pActivity 6.66)
PD081759: MC3R (cellular pActivity 6.15); MC5R (cellular pActivity 6.04); MC4R (cellular pActivity 8.12)
C[Nle-Gln-D-Phe-Arg-Trp-Glu]-NH2: MC3R (cellular pActivity 6.17); MC5R (cellular pActivity 6.41); MC1R (cellular pActivity 6.0)
C[Nle-Glu-D-Nal(2')-Arg-Trp-Glu]-NH2: MC3R (cellular pActivity 6.2); MC5R (cellular pActivity 7.36); MC4R (cellular pActivity 7.47)
Ac-[CEHdFRWC]-NH2: MC3R (cellular pActivity 6.4); MC1R (cellular pActivity 7.17); MC4R (biochemical pActivity 9.52; cellular pActivity 8.64)
C[Nle-Nle-D-Phe-Arg-Trp-Glu]-NH2: MC3R (cellular pActivity 6.56); MC4R (cellular pActivity 6.22); MC5R (cellular pActivity 7.16)
C[Nle-His-D-Phe-Arg-Trp-Glu]-NH2: MC3R (cellular pActivity 6.84); MC5R (cellular pActivity 7.0); MC4R (cellular pActivity 6.24)
PD184318: MC3R (cellular pActivity 7.02); MC4R (cellular pActivity 6.11)
C[Nle-Pro-D-Nal(2')-Arg-Trp-Glu]-NH2: MC3R (cellular pActivity 7.89); MC4R (cellular pActivity 6.0); MC5R (cellular pActivity 8.0)
RY764: MC4R (agonist; biochemical pActivity 8.1; cellular pActivity 5.16); MC5R (cellular pActivity 6.05); MC3R (cellular pActivity 6.03)
PF-00446687: MC4R (agonist; drug target)
MCL0129: MC4R (antagonist; biochemical pActivity 10.1)
Ac-YK[CEHdFRWC]-NH2: MC4R (biochemical pActivity 10.0; cellular pActivity 8.91); MC3R (cellular pActivity 7.01); MC1R (cellular pActivity 7.8)
PD047679: MC4R (biochemical pActivity 5.7)
PD179606: MC4R (biochemical pActivity 6.16)
MK-10: MC4R (biochemical pActivity 6.18); MC3R (cellular pActivity 6.26); MC5R (cellular pActivity 5.94)
ML-253764: MC4R (biochemical pActivity 6.9; cellular pActivity 6.05)
Beta MSH: MC4R (biochemical pActivity 7.08); MC3R (biochemical pActivity 7.87); MC1R (biochemical pActivity 8.93)
afamelanotide: MC4R (biochemical pActivity 7.8)
PD088618: MC4R (biochemical pActivity 8.02)
Ac-YCit[CEHdFRWC]-NH2: MC4R (biochemical pActivity 9.1; cellular pActivity 8.6); MC3R (cellular pActivity 6.5); MC1R (cellular pActivity 7.31)
